# pathogen induced cell death increased

Organism: Caenorhabditis elegans
Source: WormBase phenotype annotations

Animals exhibit an increase in the extent of activation of programmed cell death by exposure to a pathogen or pathogenic cue, compared to control.

Genes whose perturbation gives this phenotype (1):
- tol-1 (TIR domain-containing protein): (allele) WBPaper00050250

Identifier: WBPhenotype:0000144
Parent terms: is a cell stress response variant; is a pathogen induced cell death variant
